pm2
Caenorhabditis elegans, WormBase anatomy annotations

second layer pharyngeal muscle cell.

Identifier: WBbt:0003742
Parent terms: is a pharyngeal muscle cell; is a syncytium; part of procorpus

Genes expressed here (15):
- anmt-2 (Nicotinamide N-methyltransferase): WBPaper00005281 | enriched, WBPaper00065841
- ceh-34 (Homeobox protein ceh-34): WBPaper00037049 | enriched, WBPaper00061340
- cyp-33E2 (CYtochrome P450 family): uncertain, WBPaper00038127
- F01F1.2 (COX assembly mitochondrial protein): WBPaper00005281
- gpa-16 (Guanine nucleotide-binding protein alpha-16 subunit): WBPaper00061589
- inx-10 (Innexin;Innexin-10): WBPaper00034741 | enriched, WBPaper00061340
- inx-20 (Innexin): WBPaper00034741 | enriched, WBPaper00061340
- inx-3 (Innexin-3): WBPaper00034741 | enriched, WBPaper00065841
- inx-6 (Innexin-6): WBPaper00034741 | enriched, WBPaper00061340; WBPaper00065841
- lev-11 (Levamisole resistant protein 11;Tropomyosin;Tropomyosin isoforms a/b/d/f;Tropomyosin isoforms c/e): WBPaper00004944
- nas-6 (Metalloendopeptidase;Zinc metalloproteinase nas-6): WBPaper00066305
- rga-3 (Rho-GAP domain-containing protein): WBPaper00005281
- unc-17 (Vesicular acetylcholine transporter unc-17)
- unc-32 (V-type proton ATPase 116 kDa subunit a 1): uncertain, WBPaper00002318
- W05B10.4 (Ras-associating domain-containing protein): WBPaper00005281 | enriched, WBPaper00061340

Genes expressed here: WBPaper00034741 (5):
inx-7, inx-8, inx-9, eat-5, inx-11

Genes expressed here: enriched, WBPaper00061340 (244):
aaim-1, aat-1, acd-5, acr-19, ajm-1, apl-1, atn-1, B0353.1, C05C9.1, C05E11.7, C05G5.5, C06B8.7, C06E4.2, C08F1.8, C08G9.2, C10G8.8, C14A11.2, C15H11.11, C15H9.9, C23H3.9, C32B5.18, C32B5.7, C34B2.11, C54G4.4, cdc-25.4,
cdh-5, ceh-2, ceh-28, ceh-45, cgt-1, chs-2, chtb-1, chts-1, cip-2A, cka-2, cky-1, clec-258, clp-9, cnp-2, col-179, crp-1, ctg-2, cutl-11, cutl-13, cyld-1, cyn-17, D2005.6, decr-1.2, dhs-16, dnj-27,
dpf-2, dpy-31, dsl-7, eat-17, eat-2, egg-3, elf-1, elo-9, elt-6, enpl-1, exc-7, F01F1.15, F02C12.1, F07C3.9, F07C6.4, F08C6.5, F08G2.7, F09E10.6, F11D5.1, F13H10.6, F14B4.1, F14F3.4, F21F12.2, F25H5.7, F26A10.2,
F26F12.4, F28F5.4, F28F5.6, F28H1.4, F30H5.3, F31E3.12, F35H10.10, F43G6.8, F49E10.2, F49E10.4, F52E4.5, F52F10.2, F54C8.6, F54D12.1, F54E2.2, F56D2.3, F57B1.6, F58D5.2, F59D12.2, fbxa-137, fhod-1, fox-1, gcy-15, gcy-21, gei-13,
gfi-2, gldi-7, glr-7, gmeb-2, gna-2, gpn-1, gpx-3, H11E01.3, hgap-2, hil-7, hum-6, itm-2, K01C8.2, K02E10.6, K03A11.6, K04G2.12, K10D11.7, K10D3.4, kpc-1, lgc-27, lgx-1, lhfp-4, lron-1, lrx-1, M01H9.2,
M153.5, M176.5, mab-31, mam-1, mrp-6, ncx-2, nex-1, nhr-125, nhr-130, nhr-133, nhr-136, nhr-15, nhr-18, nhr-194, nhr-203, nhr-206, nhr-21, nhr-225, nhr-238, nhr-35, nhr-56, nhr-62, nhr-66, nmgp-1, npr-1,
nspg-1, nspg-5, nssp-8, pag-3, pdi-6, peb-1, pgp-5, phac-1, phg-1, pitr-6, plpr-1, pqn-13, pqn-73, ptl-1, pugs-6, R01E6.2, R02F11.1, R05D7.3, R05H5.7, R09E10.5, rabr-1, rcs-1, rhgf-2, rig-3, sel-7,
shn-1, sox-2, spig-13, spp-22, spp-7, sre-3, srh-27, srlf-15, srlf-27, srx-115, sssh-1, str-125, str-173, sulp-3, sup-37, svh-2, syx-2, T03F7.7, T06A4.1, T09B4.4, T12E12.6, T12G3.4, T13C2.2, T23G5.3, T24F1.7,
T25E4.1, T25F10.3, T25F10.4, tag-272, tag-96, trak-1, tre-5, trpa-1, tsp-13, tth-1, ttm-5, ttr-54, unc-6, vab-9, vacl-14, vpat-1, W01C8.5, W01C9.1, W01C9.2, W03G11.4, W04E12.9, W05B2.2, W05H5.1, W06F12.2, W06F12.3,
Y17G9A.4, Y18H1A.9, Y37D8A.16, Y47D7A.3, Y49A3A.4, Y51H7C.8, Y53F4B.20, Y54H5A.2, Y55F3BR.2, Y66D12A.24, ZC443.2, ZC443.4, zig-8, ZK1010.8, ZK470.6, ZK616.8, ZK742.4, ZK813.6, ZK899.2

Genes expressed here: enriched, WBPaper00061340; WBPaper00065841 (51):
- B0218.5 (Protein kinase domain-containing protein)
- C02G6.3 (CX domain-containing protein)
- C14B9.2 (putative protein disulfide-isomerase A4)
- C30G12.1 (uncharacterized protein)
- C47E8.9 (uncharacterized protein)
- C50B8.6 (uncharacterized protein)
- cdh-9 (Cadherin domain-containing protein)
- ceh-22 (Homeobox domain-containing protein;Homeobox protein ceh-22)
- cest-12 (Carboxylesterase type B domain-containing protein)
- elo-6 (Long chain fatty acid elongase 6)
- ergi-1 (Endoplasmic reticulum-Golgi intermediate compartment protein 1)
- eya-1 (Protein phosphatase eya-1)
- eyg-1 (Homeobox domain-containing protein)
- F11E6.8 (Protein kinase domain-containing protein;Serine-threonine/tyrosine-protein kinase catalytic domain-containing protein)
- F13C5.5 (uncharacterized protein)
- F16F9.1 (LITAF domain-containing protein)
- F22F4.9 (CC domain-containing protein)
- F26E4.7 (FAS1 domain-containing protein)
- F26F2.8 (Protein quiver)
- F41C3.8 (MARVEL domain-containing protein)
- F46C5.2 (uncharacterized protein)
- F53A9.9 (uncharacterized protein)
- F53B3.3 (CLASP_N domain-containing protein)
- F55D12.5 (Activin_recp domain-containing protein;Serine/threonine-protein kinase kinx)
- F56C9.8 (uncharacterized protein)
- F57F5.3 (ABC transmembrane type-1 domain-containing protein)
- F58E6.11 (uncharacterized protein)
- htrl-1 (HtrL domain containing)
- idpp-11 (EB domain-containing protein)
- K10H10.12 (uncharacterized protein)
- kin-36 (Protein kinase domain-containing protein)
- let-522 (uncharacterized protein)
- nhr-117 (Nuclear Hormone Receptor family)
- nhr-213 (Nuclear Hormone Receptor family;Nuclear hormone receptor family member nhr-213)
- npr-41 (G-protein coupled receptors family 1 profile domain-containing protein)
- pha-4 (Defective pharyngeal development protein 4)
- sptl-2 (Serine palmitoyltransferase 2)
- tat-2 (Phospholipid-transporting ATPase)
- tnc-2 (Troponin C)
- tsp-16 (Tetraspanin)
- ugt-57 (glucuronosyltransferase)
- W02F12.2 (Alkaline ceramidase)
- W10C8.4 (GST C-terminal domain-containing protein;Glutathione S-transferase)
- Y45F10D.2 (SEA domain-containing protein)
- Y50E8A.5 (Protein quiver)
- Y70C5C.1 (Insulin-degrading enzyme)
- Y87G2A.19 (LITAF domain-containing protein)
- ZC334.7 (Glutaredoxin domain-containing protein)
- ZK622.4 (LIM zinc-binding domain-containing protein)
- ZK836.3 (uncharacterized protein)
- ZK863.8 (UPAR/Ly6 domain-containing protein)

Genes expressed here: enriched, WBPaper00065841 (264):
abf-5 abf-6 adh-1 adss-1 ant-1.2 aqp-1 asns-1 atln-2 axl-1 B0228.9 B0393.9 bcmo-2 best-15 bus-19 C01B10.3 C01G10.15 C01G10.17 C01G10.4 C02B8.12 C04A2.15 C05A9.2 C05C12.4 C06C3.7 C07E3.3 C09F12.2
C18E9.9 C27A2.12 C34E11.2 C37C3.12 C38C3.4 C44C10.9 C45B11.6 C45G9.6 C51E3.10 C51E3.9 C53B7.3 C54E4.4 cal-1 cal-3 cdc-50.B cdd-1 cest-28 cex-2 cgt-3 clec-89 clh-3 clik-2 clik-3 cpg-18 cpn-4
crim-1 cyp-13A2 cyp-13A5 cyp-33C8 cyp-34A5 D1053.3 dao-6 dex-1 dhs-2 dhs-20 dlc-5 dmd-8 dpyd-1 elt-4 enpp-1 ent-4 F09B12.7 F09C6.13 F09C6.3 F09F9.1 F10G8.8 F13D11.3 F13H10.5 F14H12.3 F18G5.6
F22H10.2 F23H12.3 F28B4.4 F32A5.4 F35G2.1 F36F2.1 F38H4.3 F40F9.10 F40G12.2 F41E6.15 F41H10.5 F43D2.6 F47G9.4 F48F5.6 F49B2.6 F53A9.7 F54D1.6 F54D5.15 F55A4.7 F55G1.1 F59B1.10 F59B10.3 faah-1 fbxa-44 fbxa-71
fipr-1 fipr-10 fipr-2 fipr-3 fipr-8 glb-33 gpa-1 gpx-5 gst-20 gst-27 gst-44 gtr-1 hex-5 hpo-26 hsp-12.2 hsp-16.20 hsp-17 idpc-2 idpp-1 idpp-10 idpp-14 idpp-15 idpp-16 ifa-1 ifas-2
ifb-1 ifc-2 ikb-1 irld-8 K06A9.2 K07A12.8 K11H12.5 ketn-1 kin-9 lact-7 lam-3 lat-2 lbp-5 lec-7 lem-3 let-805 lgc-11 lido-17 lim-8 lin-3 linc-46 M03D4.4 M110.10 madf-5 marg-1
mxt-1 myo-1 myo-2 myo-5 myo-6 nas-25 ncam-1 ncx-10 ncx-8 ncx-9 nex-2 nhl-1 nhr-112 nhr-231 nhr-260 nhr-54 nhr-7 npr-22 nspb-12 oig-3 osta-3 pgp-13 pgp-14 pho-4 piit-1
pnc-1 pqn-31 pqn-35 pqn-36 pqn-74 pqn-89 pqn-94 pudl-1 R02C2.7 R08F11.4 R09F10.8 R10D12.7 rtkn-1 sel-15 set-18 sms-5 spi-2 spin-2 srh-77 srlf-12 srlf-19 srlf-3 srlf-35 srr-3 stdh-4
strm-1 T03F1.11 T05H4.15 T10C6.15 T18D3.5 T19E7.6 T20B5.2 T25G12.11 T28B8.3 tmd-2 tni-4 tnt-3 tnt-4 tsp-15 tsp-3 ttc-36 ttr-21 ttr-23 ttr-27 ttr-28 ttr-29 ttr-33 uda-1 ugt-2 ugt-61
unc-120 unc-22 unc-52 unc-96 vamp-8 W01D2.6 W02A2.9 W03F8.6 W03F9.4 W03G1.5 W03G9.10 W04B5.3 W06H8.2 W09C2.7 W09G12.7 W10C8.5 W10C8.6 Y116A8B.4 Y38H6C.23 Y41C4A.11 Y51H7BR.4 Y54G2A.48 Y55D5A.4 Y57G11B.2 Y65B4BR.1
Y73B6A.3 Y73F4A.2 Y7A5A.11 Y7A5A.22 Y9D1A.2 ZC116.1 ZC116.5 ZC449.5 ZC455.1 ZK328.6 ZK384.7 ZK792.4 ZK809.8 ztf-2
